Organism: Bos taurus
Source: Gene Ontology annotations
Aspect: molecular function
Evidence codes: IBA biological aspect of ancestor; IEA electronic annotation; ISS sequence or structural similarity

Genes annotated directly (9):
- CHTF18 (chromosome transmission fidelity factor 18): contributes to, IBA; IEA
- CHTF8 (chromosome transmission fidelity factor 8): contributes to, ISS
- DSCC1 (DNA replication and sister chromatid cohesion 1): contributes to, IEA
- RAD17: enables, IEA
- RFC1 (replication factor C subunit 1): enables, IEA
- RFC2 (replication factor C subunit 2): contributes to, ISS; IBA
- RFC3 (replication factor C subunit 3): contributes to, ISS; IBA
- RFC4 (replication factor C subunit 4): contributes to, IBA; IEA
- RFC5 (replication factor C subunit 5): contributes to, IBA

GO term: DNA clamp loader activity
Facilitating the opening of the ring structure of the PCNA complex, or any of the related sliding clamp complexes, and their closing around the DNA duplex, driven by ATP hydrolysis.
Identifier: GO:0003689
Synonyms: DNA clamp loading ATPase activity
Parent terms: is a ATP-dependent activity, acting on DNA
